Gene set: Barth syndrome
Species: Homo sapiens
Database: Enrichr library Jensen DISEASES
Set type: genes associated with a disease
Resource: http://diseases.jensenlab.org/

Genes (21):
- PTDSS1 (phosphatidylserine synthase 1)
- AUH (AU RNA binding methylglutaconyl-CoA hydratase)
- CYC1 (cytochrome c1)
- AMPD1 (adenosine monophosphate deaminase 1)
- DDHD1 (DDHD domain containing 1)
- DNASE1L1 (deoxyribonuclease 1 like 1)
- ABHD12 (abhydrolase domain containing 12, lysophospholipase)
- ATRN (attractin)
- LDB3 (LIM domain binding 3)
- CLDN1 (claudin 1)
- DNAJC19 (DnaJ heat shock protein family (Hsp40) member C19)
- TIMM9 (translocase of inner mitochondrial membrane 9)
- TMEM70 (transmembrane protein 70)
- CDS1 (CDP-diacylglycerol synthase 1)
- DTNA (dystrobrevin alpha)
- DDHD2 (DDHD domain containing 2)
- OPA3 (outer mitochondrial membrane lipid metabolism regulator OPA3)
- SERAC1 (serine active site containing 1)
- LCLAT1 (lysocardiolipin acyltransferase 1)
- TIMM10 (translocase of inner mitochondrial membrane 10)
- TOMM5 (translocase of outer mitochondrial membrane 5)
